Organism: Xenopus laevis
Source: Gene Ontology annotations
Aspect: biological process
Evidence codes: IEA electronic annotation; ISS sequence or structural similarity

Genes annotated directly (1):
- atp13a2.L (ATPase cation transporting 13A2 L homeolog): acts upstream of or within, IEA

Genes annotated directly: acts upstream of or within, ISS (7):
glmp.L, glmp.S, kics2.L, lamtor5.S, lmbrd1.L, sh3bp4.L, sh3bp4.S

Further genes annotated to more specific terms (2):
m6pr.L, m6pr.S

GO term: protein localization to lysosome
A process in which a protein is transported to, or maintained in, a location within a lysosome.
Identifier: GO:0061462
Parent terms: is a protein localization to vacuole
Child terms with annotated genes: protein targeting to lysosome (2)
